dipeptide transmembrane transport
Arabidopsis thaliana, Gene Ontology annotations

The directed movement of a dipeptide across a membrane by means of some agent such as a transporter or pore. A dipeptide is a combination of two amino acids linked together by a peptide (-CO-NH-) bond.

Identifier: GO:0035442
Synonyms: dipeptide membrane transport
Parent terms: is a oligopeptide transmembrane transport; is a dipeptide transport
Aspect: biological process
Evidence codes: IEA electronic annotation

Genes annotated directly: involved in, IEA (17):
PTR2, AT5G46040, AT3G54450, AT2G37900, AT1G72130, AT1G72140, AT1G22570, PTR1, AT1G22550, PTR3, AT2G40460, AT1G22540, AT1G72120, AT3G53960, PTR5, AT1G72125, AT5G14940
